Cricetulus griseus: curated Gene Ontology annotations (part 5 of 5)
Source: UniProt-GOA
Evidence codes: EXP inferred from experiment; IDA direct assay; IGI genetic interaction; IMP mutant phenotype; IPI physical interaction; ISS sequence or structural similarity; NAS non-traceable author statement; TAS traceable author statement

L-glucuronate reductase activity (molecular function, GO:0047939)
- AKR1A1: enables, ISS

L-serine-phosphatidylcholine phosphatidyltransferase activity (molecular function, GO:0106258)
- PTDSS1: enables, IDA PMID:3084470; enables, IDA PMID:9539713; enables, IDA PMID:1748687

L-serine-phosphatidylethanolamine phosphatidyltransferase activity (molecular function, GO:0106245)
- PTDSS1: enables, IDA PMID:3084470; enables, IDA PMID:9539713; enables, IDA PMID:1748687
- PTDSS2: enables, IDA PMID:12912985; enables, IDA PMID:3084470; enables, IMP PMID:9235902

N-acetylglucosaminyl-proteoglycan 4-beta-glucuronosyltransferase activity (molecular function, GO:0050509)
- EXT1: enables, ISS

N-acetyllactosamine synthase activity (molecular function, GO:0003945)
- B4GALT3 (Beta-1,4-galactosyltransferase 3): enables, ISS
- B4GALT2 (Beta-1,4-galactosyltransferase 2): enables, ISS
- B4GALT4: enables, ISS

N-acetyltransferase activity (molecular function, GO:0008080)
- SAT1: enables, ISS

N-acylmannosamine kinase activity (molecular function, GO:0009384)
- GNE: enables, IMP PMID:14561743; enables, ISS

NAD+ poly-ADP-ribosyltransferase activity (molecular function, GO:0003950)
- PARP1: enables, ISS

NAD+-protein mono-ADP-ribosyltransferase activity (molecular function, GO:1990404)
- PARP1: enables, ISS

NAD+-protein-aspartate ADP-ribosyltransferase activity (molecular function, GO:0140806)
- PARP1: enables, ISS

NAD+-protein-glutamate ADP-ribosyltransferase activity (molecular function, GO:0140807)
- PARP1: enables, ISS

NAD+-protein-histidine ADP-ribosyltransferase activity (molecular function, GO:0140815)
- PARP1: enables, ISS

NAD+-protein-serine ADP-ribosyltransferase activity (molecular function, GO:0140805)
- PARP1: enables, ISS

NAD+-protein-tyrosine ADP-ribosyltransferase activity (molecular function, GO:0140808)
- PARP1: enables, ISS

NADP+ binding (molecular function, GO:0070401)
- GMDS: enables, ISS

PDZ domain binding (molecular function, GO:0030165)
- Cript: enables, ISS

RNA polymerase II cis-regulatory region sequence-specific DNA binding (molecular function, GO:0000978)
- TOP1: enables, ISS
- Nrf1: enables, ISS
- TP53: enables, ISS
- SARS1: enables, ISS

RNA polymerase II-specific DNA-binding transcription factor binding (molecular function, GO:0061629)
- MBTPS2: enables, IPI with UniProtKB:P18850 PMID:11163209

RNA stem-loop binding (molecular function, GO:0035613)
- EPRS1: enables, ISS

RNA strand annealing activity (molecular function, GO:0033592)
- FXR1: enables, ISS

S-nitrosoglutathione reductase (NADPH) activity (molecular function, GO:0160163)
- AKR1A1: enables, ISS

S100 protein binding (molecular function, GO:0044548)
- Q925T3: enables, ISS

SNAP receptor activity (molecular function, GO:0005484)
- GOSR1: enables, NAS PMID:8636227

SNARE binding (molecular function, GO:0000149)
- NSF: enables, IDA (has input synaptobrevin 2-SNAP-25-syntaxin-1a complex; part of SNARE complex disassembly) PMID:23836889

TPR domain binding (molecular function, GO:0030911)
- HSP90AA1: enables, ISS

UDP-N-acetylglucosamine 2-epimerase activity (molecular function, GO:0008761)
- GNE: enables, IDA PMID:14561743

UDP-N-acetylglucosamine-dolichyl-phosphate N-acetylglucosaminephosphotransferase activity (molecular function, GO:0003975)
- DPAGT1: enables, EXP PMID:1700792; enables, EXP PMID:7772861; enables, ISS

UDP-galactosyltransferase activity (molecular function, GO:0035250)
- B4GALT4: enables, ISS

UTP:glucose-1-phosphate uridylyltransferase activity (molecular function, GO:0003983)
- UGP2: enables, ISS

adenine phosphoribosyltransferase activity (molecular function, GO:0003999)
- APRT (Adenine phosphoribosyltransferase): enables, ISS

adenosine kinase activity (molecular function, GO:0004001)
- ADK: enables, IMP PMID:8917457; enables, ISS (has input N(6)-methyladenosine; has output N(6)-methyl-AMP(2-); part of toxic metabolite repair); enables, ISS

adenyl-nucleotide exchange factor activity (molecular function, GO:0000774)
- HSPH1: enables, ISS

adenylate cyclase activator activity (molecular function, GO:0010856)
- GNAS: enables, ISS

alcohol dehydrogenase (NADP+) activity (molecular function, GO:0008106)
- AKR1A1: enables, ISS

all-trans-retinol dehydrogenase (NAD+) activity (molecular function, GO:0004745)
- AKR1A1: NOT enables, ISS

allyl-alcohol dehydrogenase activity (molecular function, GO:0047655)
- AKR1A1: enables, ISS

alpha-1,6-mannosylglycoprotein 6-beta-N-acetylglucosaminyltransferase activity (molecular function, GO:0030144)
- MGAT5: enables, IDA PMID:8910328; enables, ISS

antiporter activity (molecular function, GO:0015297)
- SLC35A1: enables, ISS
- SLC19A1 (Reduced folate transporter): enables, ISS

aralkylamine N-acetyltransferase activity (molecular function, GO:0004059)
- Aanat: enables, ISS

arginine-tRNA ligase activity (molecular function, GO:0004814)
- RARS1: enables, ISS

beta-N-acetylglucosaminylglycopeptide beta-1,4-galactosyltransferase activity (molecular function, GO:0003831)
- B4GALT3: enables, ISS
- B4GALT2: enables, ISS

cAMP response element binding protein binding (molecular function, GO:0008140)
- DDIT3: enables, ISS

cAMP-dependent protein kinase activity (molecular function, GO:0004691)
- PRKACA: enables, ISS
- PRKACB: enables, ISS

calcium ion binding (molecular function, GO:0005509)
- SRI: enables, IDA PMID:7835417
- CDH2: enables, ISS
- PGS1: enables, IDA PMID:11171073
- CALR: enables, ISS
- Clec3b: enables, ISS

calcium-dependent protein binding (molecular function, GO:0048306)
- SLC9A1: enables, ISS

calmodulin-activated dual specificity 3',5'-cyclic-GMP, 3',5'-cyclic-AMP phosphodiesterase activity (molecular function, GO:0004117)
- PDE1B1: enables, ISS

ceramide transfer activity (molecular function, GO:0120017)
- CERT1: enables, IMP PMID:14685229

cholesterol 7-alpha-monooxygenase activity (molecular function, GO:0008123)
- CYP7A1: enables, ISS

cholesterol O-acyltransferase activity (molecular function, GO:0034736)
- SOAT1: enables, ISS

cholesterol binding (molecular function, GO:0015485)
- SOAT1: enables, ISS

cholesterol transfer activity (molecular function, GO:0120020)
- CETP: enables, IDA PMID:24293641

choline-phosphate cytidylyltransferase activity (molecular function, GO:0004105)
- PCYT1A: enables, IDA PMID:8185307; enables, ISS

chromatin binding (molecular function, GO:0003682)
- EGR2: enables, ISS
- TOP1: enables, ISS
- PCNA: enables, ISS
- PPARG: enables, ISS

cis-regulatory region sequence-specific DNA binding (molecular function, GO:0000987)
- Pou5f1: enables, ISS

copper ion binding (molecular function, GO:0005507)
- PRNP: enables, ISS
- TP53: enables, ISS

cyclic-nucleotide phosphodiesterase activity (molecular function, GO:0004112)
- PDE1B1: enables, IDA PMID:9003415

cyclin-dependent protein kinase activity (molecular function, GO:0097472)
- CDK2: enables, ISS

cyclin-dependent protein serine/threonine kinase activity (molecular function, GO:0004693)
- CDK2: enables, ISS

cyclin-dependent protein serine/threonine kinase inhibitor activity (molecular function, GO:0004861)
- CDKN1B (Cyclin-dependent kinase inhibitor 1B): enables, ISS

cysteine-type endopeptidase activity (molecular function, GO:0004197)
- B2CMK5: enables, ISS

cytokine binding (molecular function, GO:0019955)
- Pou5f1: enables, ISS

damaged DNA binding (molecular function, GO:0003684)
- XPA: enables, ISS
- ERCC1: enables, ISS
- ERCC4: enables, ISS
- PARP1: enables, ISS

diamine N-acetyltransferase activity (molecular function, GO:0004145)
- SAT1: enables, ISS

dihydrolipoyl dehydrogenase (NADH) activity (molecular function, GO:0004148)
- DLD: enables, ISS

dolichyl-phosphate beta-D-mannosyltransferase activity (molecular function, GO:0004582)
- DPM1: enables, ISS

double-stranded DNA binding (molecular function, GO:0003690)
- RAD51: enables, ISS

double-stranded telomeric DNA binding (molecular function, GO:0003691)
- TERF1: enables, ISS

efflux transmembrane transporter activity (molecular function, GO:0015562)
- XPR1: enables, ISS

eukaryotic initiation factor 4E binding (molecular function, GO:0008190)
- Eif4ebp1: enables, ISS

exo-alpha-sialidase activity (molecular function, GO:0004308)
- NEU2: enables, ISS

ferrous iron binding (molecular function, GO:0008198)
- DPH3: enables, ISS

ferroxidase activity (molecular function, GO:0004322)
- FTH1: enables, ISS

floppase activity (molecular function, GO:0140328)
- ABCB1: enables, ISS

folate:monoatomic anion antiporter activity (molecular function, GO:0008518)
- SLC19A1: enables, ISS

four-way junction DNA binding (molecular function, GO:0000400)
- Hmgb3: enables, ISS

galactosylgalactosylxylosylprotein 3-beta-glucuronosyltransferase activity (molecular function, GO:0015018)
- B3GAT3: enables, ISS

glucose-6-phosphate 1-epimerase activity (molecular function, GO:0047938)
- GPI: enables, ISS

glucose-6-phosphate dehydrogenase activity (molecular function, GO:0004345)
- G6PD: enables, ISS

glucose-6-phosphate isomerase activity (molecular function, GO:0004347)
- GPI: enables, ISS

glucuronolactone reductase activity (molecular function, GO:0047941)
- AKR1A1: enables, ISS

glucuronosyl-N-acetylglucosaminyl-proteoglycan 4-alpha-N-acetylglucosaminyltransferase activity (molecular function, GO:0050508)
- EXT1: contributes to, ISS; enables, ISS

glucuronosyltransferase activity (molecular function, GO:0015020)
- B3GAT3: enables, ISS

glutamate-tRNA ligase activity (molecular function, GO:0004818)
- EPRS1: enables, ISS

glutamine synthetase activity (molecular function, GO:0004356)
- GLUL: enables, ISS

glyceraldehyde-3-phosphate dehydrogenase (NAD+) (phosphorylating) activity (molecular function, GO:0004365)
- GAPDH: enables, ISS

glycerol dehydrogenase (NADP+) activity (molecular function, GO:0047956)
- AKR1A1: enables, ISS

glycine oxidase activity (molecular function, GO:0043799)
- DAO: enables, ISS

glycosyltransferase activity (molecular function, GO:0016757)
- POFUT1: enables, IDA PMID:9525914

guanine phosphoribosyltransferase activity (molecular function, GO:0052657)
- HPRT1: enables, ISS

heme binding (molecular function, GO:0020037)
- SDHC: enables, ISS

heparan sulfate 2-sulfotransferase activity (molecular function, GO:0004394)
- HS2ST1: enables, IDA PMID:17227754

heparan sulfate 6-sulfotransferase activity (molecular function, GO:0017095)
- HS6ST1: enables, IDA PMID:11551899; enables, EXP PMID:7876170

heparan sulfate binding (molecular function, GO:1904399)
- PPIA: enables, ISS

heparin binding (molecular function, GO:0008201)
- Clec3b: enables, ISS
- EFEMP2: enables, ISS

histone H1-4S35 kinase activity (molecular function, GO:0140198)
- PRKACA: enables, ISS

histone H1N76/N77 asparagine deamidase activity (molecular function, GO:0160264)
- CTPS1: enables, ISS

histone H3K4me/H3K4me2/H3K4me3 demethylase activity (molecular function, GO:0034647)
- KDM5C: enables, ISS

hormone activity (molecular function, GO:0005179)
- IAPP: enables, ISS

hydrolase activity, acting on ester bonds (molecular function, GO:0016788)
- PGAP3: enables, IMP PMID:17314402

hydroxymethylglutaryl-CoA reductase (NADPH) activity (molecular function, GO:0004420)
- HMGCR: enables, ISS; enables, IDA PMID:2991281

hydroxymethylglutaryl-CoA synthase activity (molecular function, GO:0004421)
- HMGCS1: enables, EXP PMID:2869035

hypoxanthine phosphoribosyltransferase activity (molecular function, GO:0004422)
- HPRT1: enables, ISS

identical protein binding (molecular function, GO:0042802)
- DPAGT1: enables, IPI with UniProtKB:P24140 PMID:9162053
- PCNA: enables, IPI with UniProtKB:P57761 (occurs in PCNA complex) PMID:15805117
- beta APP (Amyloid-beta A4 protein): enables, IDA PMID:23986251
- NSF: enables, IPI with UniProtKB:P18708 PMID:22307055; enables, IPI with UniProtKB:P18708 PMID:25581794
- TALDO1: enables, ISS
- HPRT1: enables, ISS
- Tgfb3: enables, ISS

inositol hexakisphosphate binding (molecular function, GO:0000822)
- XPR1: enables, ISS

integrin binding (molecular function, GO:0005178)
- PPIA: enables, ISS

ion channel inhibitor activity (molecular function, GO:0008200)
- LAMP2: enables, ISS
- LAMP1: enables, ISS

iron chaperone activity (molecular function, GO:0034986)
- DPH3: enables, ISS

kinase activator activity (molecular function, GO:0019209)
- EEF1A1: enables, ISS

kinetochore binding (molecular function, GO:0043515)
- MAD1L1: enables, ISS

lactose synthase activity (molecular function, GO:0004461)
- B4GALT2: enables, ISS

lipopolysaccharide immune receptor activity (molecular function, GO:0001875)
- TLR4: enables, ISS
- LY96: enables, ISS

lncRNA binding (molecular function, GO:0106222)
- Tardbp: enables, IDA (has input RNAcentral:URS0000698F2B_10030) PMID:23103768

lysine-tRNA ligase activity (molecular function, GO:0004824)
- KARS1: enables, IDA PMID:11706011; enables, ISS

mRNA 3'-UTR AU-rich region binding (molecular function, GO:0035925)
- FXR1: enables, ISS

mRNA 3'-UTR binding (molecular function, GO:0003730)
- CIRBP: enables, ISS
- Tardbp: enables, IDA (has input UniProtKB:A0A8C2LII0; part of 3'-UTR-mediated mRNA stabilization) PMID:23103768

mRNA binding (molecular function, GO:0003729)
- FXR1: enables, ISS

magnesium ion binding (molecular function, GO:0000287)
- PRKACB: enables, ISS
- TOP2A: enables, ISS
- HPRT1: enables, ISS

manganese ion binding (molecular function, GO:0030145)
- MPPE1: enables, IDA PMID:19837036
- MGAT5: enables, ISS

membrane protein dislocase activity (molecular function, GO:0140567)
- PEX1: enables, ISS
- PEX6: enables, ISS

metal ion binding (molecular function, GO:0046872)
- DPM1: enables, ISS
- Apex1: enables, ISS

metallodipeptidase activity (molecular function, GO:0070573)
- Dpep1: enables, ISS

metalloendopeptidase inhibitor activity (molecular function, GO:0008191)
- Bst2: enables, ISS

methylglyoxal reductase (NADPH) (acetol producing) activity (molecular function, GO:1990002)
- AKR1A1: enables, ISS

microtubule binding (molecular function, GO:0008017)
- GAPDH: enables, ISS
- Cript: enables, ISS

microtubule plus-end binding (molecular function, GO:0051010)
- KIF2C: enables, ISS

modified amino acid binding (molecular function, GO:0072341)
- Dpep1: enables, ISS

molecular condensate scaffold activity (molecular function, GO:0140693)
- FXR1: enables, ISS
- TP53: enables, ISS

nitric-oxide synthase regulator activity (molecular function, GO:0030235)
- HSP90AA1: enables, ISS

nuclear receptor activity (molecular function, GO:0004879)
- PPARG: enables, ISS

nuclear retinoic acid receptor binding (molecular function, GO:0042974)
- HMGA1: enables, ISS

nuclear retinoid X receptor binding (molecular function, GO:0046965)
- HMGA1: enables, ISS

nucleosome binding (molecular function, GO:0031491)
- PARP1: enables, ISS

nucleotide binding (molecular function, GO:0000166)
- ORC4: enables, ISS
- IMPDH2: enables, ISS

ornithine decarboxylase activity (molecular function, GO:0004586)
- ODC1: enables, ISS

oxidoreductase activity (molecular function, GO:0016491)
- Apex1: enables, ISS

oxysterol binding (molecular function, GO:0008142)
- INSIG1: enables, ISS

peptide binding (molecular function, GO:0042277)
- LOC100774651: enables, ISS

peptide-O-fucosyltransferase activity (molecular function, GO:0046922)
- POFUT1: enables, IDA PMID:9525914; enables, TAS

peptidyl-cysteine S-nitrosylase activity (molecular function, GO:0035605)
- GAPDH: enables, ISS

peptidyl-prolyl cis-trans isomerase activity (molecular function, GO:0003755)
- Ppib: enables, ISS
- PPIA: enables, ISS

peroxisome proliferator activated receptor binding (molecular function, GO:0042975)
- HMGA1: enables, ISS

peroxisome signal sequence receptor activity (molecular function, GO:0000268)
- PEX5: enables, ISS
- PEX7: enables, IDA PMID:11756410; enables, IDA PMID:17040904

phosphate transmembrane transporter activity (molecular function, GO:0005315)
- XPR1: enables, ISS

phosphatidylcholine floppase activity (molecular function, GO:0090554)
- ABCB4: enables, ISS
- ABCB1: enables, ISS

phosphatidylcholine lysophospholipase A1 activity (molecular function, GO:0004622)
- PLA2G6: enables, IDA PMID:9079687; enables, EXP PMID:15908428

phosphatidylinositol-4-phosphate binding (molecular function, GO:0070273)
- CERT1: enables, IDA PMID:14685229

phosphatidylserine decarboxylase activity (molecular function, GO:0004609)
- Pisd: enables, EXP PMID:2007589; enables, ISS

phosphoglycerate kinase activity (molecular function, GO:0004618)
- PGK1: enables, ISS

proline-rich region binding (molecular function, GO:0070064)
- BAIAP2: enables, ISS

proline-tRNA ligase activity (molecular function, GO:0004827)
- EPRS1: enables, ISS

promoter-specific chromatin binding (molecular function, GO:1990841)
- POLR2A: enables, ISS
- TP53: enables, ISS

protein adenylylhydrolase activity (molecular function, GO:0044603)
- FICD: enables, IDA PMID:27918543

protein asparagine deamidase activity (molecular function, GO:0160260)
- CTPS1: enables, ISS

protein binding (molecular function, GO:0005515)
- SRI: enables, IPI with UniProtKB:Q07076 PMID:17029407
- PEX5: enables, IPI with UniProtKB:A3KMH1 PMID:30204880; enables, IPI with UniProtKB:Q8R537 PMID:10767287; enables, IPI with UniProtKB:Q8R537 PMID:10767286
- ERCC2: enables, ISS
- Slc9a3r1 (Na(+)/H(+) exchange regulatory cofactor NHE-RF): enables, IPI with UniProtKB:Q9ULV1 PMID:20802536
- ST8SIA4: enables, IPI with UniProtKB:Q9BY67 PMID:20479255
- ERCC1: enables, ISS
- HSPA5: enables, IPI with UniProtKB:A0A061I403 PMID:27918543; enables, IPI with UniProtKB:A0A061I403 PMID:26673894; enables, IPI with UniProtKB:G3H0N9 PMID:29198525
- MPPE1: enables, IPI with UniProtKB:P49755 PMID:19837036
- PEX7: enables, IPI with UniProtKB:Q920N5-1 PMID:10767287; enables, IPI with UniProtKB:A3KMH1 PMID:30204880; enables, IPI with UniProtKB:Q920N5-1 PMID:10767286
- CALR: enables, IPI with UniProtKB:P05067-PRO_0000000091 PMID:23585889
- Ppib: enables, ISS
- KIF2C: enables, IPI with UniProtKB:Q15691 PMID:19543227; enables, IPI with UniProtKB:Q5JR59 PMID:19543227
- Sigmar1 (Sigma non-opioid intracellular receptor 1): enables, IPI with UniProtKB:G3I8R9 PMID:17981125
- LAYN: enables, IPI with UniProtKB:P54939 PMID:9786953
- HMGCR: enables, IPI with UniProtKB:O15503 PMID:21343306; enables, IPI with UniProtKB:O94905 PMID:21343306
- SCAP: enables, IPI with UniProtKB:O15503 PMID:12202038; enables, IPI with UniProtKB:Q9Y5U4 PMID:12242332; enables, IPI with UniProtKB:O15503 PMID:15899885
- SAR1B: enables, IPI with UniProtKB:P97260 (occurs in SREBP-SCAP-Insig complex) PMID:15899885; enables, IPI with UniProtKB:Q01405 PMID:15899885; enables, IPI with UniProtKB:P53992 PMID:15899885
- TUBB5 (Tubulin beta-5 chain): enables, IPI with UniProtKB:P33237 PMID:20584010; enables, IPI with UniProtKB:P15291-1 PMID:7744867
- BAIAP2: enables, IPI with UniProtKB:Q9NZQ3 PMID:19460367

protein carrier activity (molecular function, GO:0140597)
- PEX5: enables, IDA PMID:10767287; enables, IDA PMID:10767286; enables, IDA PMID:17040904

protein disulfide isomerase activity (molecular function, GO:0003756)
- Pdia4: enables, ISS
- P4HB: enables, ISS
- CRELD2: enables, ISS

protein domain specific binding (molecular function, GO:0019904)
- Q6E6J8: enables, ISS

protein heterodimerization activity (molecular function, GO:0046982)
- FXR1: enables, ISS
- P4HB: enables, ISS
- DDIT3: enables, ISS
- ITGA3: enables, ISS

protein homodimerization activity (molecular function, GO:0042803)
- FUT9: enables, ISS
- FICD: enables, ISS
- Nrf1: enables, ISS
- FXR1: enables, ISS
- Q925T3: enables, ISS
- HMGCS1: enables, ISS
- ODC1: enables, ISS
- PARP1: enables, ISS
- EFEMP2: enables, ISS

protein phosphatase activator activity (molecular function, GO:0072542)
- B3GAT3: enables, ISS

protein serine kinase activity (molecular function, GO:0106310)
- PGK1: enables, ISS
- PRKACA: enables, ISS
- CDK2: enables, EXP PMID:11506705

protein serine/threonine kinase activator activity (molecular function, GO:0043539)
- A5A422: enables, ISS

protein serine/threonine kinase activity (molecular function, GO:0004674)
- PRKACA: enables, ISS

protein-containing complex binding (molecular function, GO:0044877)
- NSF: enables, IDA (has input synaptobrevin 2-SNAP-25-syntaxin-1a complex; part of SNARE complex disassembly) PMID:23836889
- Cript: enables, ISS

protein-cysteine S-palmitoyltransferase activity (molecular function, GO:0019706)
- GLUL: enables, ISS

protein-folding chaperone binding (molecular function, GO:0051087)
- DNAJB9: enables, IDA PMID:29198525
- FICD: enables, IDA PMID:27918543; enables, IDA PMID:26673894

protein-macromolecule adaptor activity (molecular function, GO:0030674)
- HSPA8: enables, ISS

protein-membrane adaptor activity (molecular function, GO:0043495)
- Pex26: enables, ISS
- DPM3: enables, IMP (has input UniProtKB:Q9WU83; part of GPI anchor biosynthetic process) PMID:16280320

proton channel activity (molecular function, GO:0015252)
- MT-ATP6: enables, ISS

racemase and epimerase activity, acting on carbohydrates and derivatives (molecular function, GO:0016857)
- GPI: enables, ISS

receptor ligand activity (molecular function, GO:0048018)
- IAPP: enables, ISS

selenocysteine-tRNA ligase activity (molecular function, GO:0098619)
- SARS1: enables, ISS

sequence-specific DNA binding (molecular function, GO:0043565)
- EGR2: enables, ISS

serine C-palmitoyltransferase activity (molecular function, GO:0004758)
- SPTLC1: enables, ISS
- SPTLC2: enables, ISS

serine-tRNA ligase activity (molecular function, GO:0004828)
- SARS1: enables, ISS

serine-type endopeptidase activity (molecular function, GO:0004252)
- MBTPS1: enables, ISS

sialyltransferase activity (molecular function, GO:0008373)
- ST8SIA4: enables, ISS

signaling receptor activity (molecular function, GO:0038023)
- BSG: enables, ISS

single-strand break-containing DNA binding (molecular function, GO:1990165)
- PARP1: enables, ISS

single-stranded DNA binding (molecular function, GO:0003697)
- RAD51: enables, ISS
- ERCC1: enables, ISS
- ERCC4: enables, ISS

single-stranded DNA endonuclease activity (molecular function, GO:0000014)
- ERCC1: contributes to, ISS

small ribosomal subunit rRNA binding (molecular function, GO:0070181)
- CIRBP: enables, ISS

sodium:phosphate symporter activity (molecular function, GO:0005436)
- SLC20A2: enables, ISS

sodium:proton antiporter activity (molecular function, GO:0015385)
- SLC9A1: enables, ISS

sterol O-acyltransferase activity (molecular function, GO:0004772)
- SOAT1: enables, ISS

sterol binding (molecular function, GO:0032934)
- SCAP: enables, IDA PMID:27068746

structural constituent of cytoskeleton (molecular function, GO:0005200)
- TUBA1B: enables, ISS

tau protein binding (molecular function, GO:0048156)
- Q925T3: enables, ISS

thioredoxin-dependent peroxiredoxin activity (molecular function, GO:0140824)
- PRDX1: enables, ISS
- PRDX2: enables, ISS

thiosulfate-cyanide sulfurtransferase activity (molecular function, GO:0004792)
- TST: enables, ISS

thymidine kinase activity (molecular function, GO:0004797)
- TK1: enables, ISS

transaldolase activity (molecular function, GO:0004801)
- TALDO1: enables, ISS

transcription cis-regulatory region binding (molecular function, GO:0000976)
- EGR2: enables, ISS
- PPARG: enables, ISS

transcription coactivator activity (molecular function, GO:0003713)
- HMGA1: enables, ISS
- Apex1: enables, ISS

transcription coregulator binding (molecular function, GO:0001221)
- HMGA1: enables, ISS

transcription regulator activator activity (molecular function, GO:0140537)
- MBTPS2: enables, IMP (has input UniProtKB:G3HTZ9) PMID:11163209

transferase activity (molecular function, GO:0016740)
- POFUT1: enables, IDA PMID:9525914

transferrin receptor activity (molecular function, GO:0004998)
- TFRC: enables, ISS

transforming growth factor beta binding (molecular function, GO:0050431)
- Tgfb3: enables, ISS

translation elongation factor activity (molecular function, GO:0003746)
- EEF2: enables, ISS
- EEF1A1: enables, ISS

translation repressor activity (molecular function, GO:0030371)
- CIRBP: enables, ISS

type I transforming growth factor beta receptor binding (molecular function, GO:0034713)
- Tgfb3: enables, ISS

type II transforming growth factor beta receptor binding (molecular function, GO:0005114)
- Tgfb3: enables, ISS

type III transforming growth factor beta receptor binding (molecular function, GO:0034714)
- Tgfb3: enables, ISS

ubiquitin protein ligase activity (molecular function, GO:0061630)
- PEX2: enables, ISS

ubiquitin protein ligase binding (molecular function, GO:0031625)
- SUMO2: enables, ISS

ubiquitin-modified protein reader activity (molecular function, GO:0140036)
- PEX1: enables, ISS
- PEX6: enables, ISS

voltage-gated monoatomic anion channel activity (molecular function, GO:0008308)
- GPHR: enables, ISS

zinc ion binding (molecular function, GO:0008270)
- TK1: enables, ISS
- EPRS1: enables, ISS
- MT2: enables, ISS
- Q925T3: enables, ISS
- PARP1: enables, ISS
- LOC100774651: enables, ISS
- MT1: enables, ISS
- Dpep1: enables, ISS
